CTD Gene-Disease Associations
Organism: Homo sapiens
Source: Harmonizome
Disease-gene interactions from manually curated literature

TTN (Cardiomyopathy, Familial Hypertrophic, 9)
HSN1B (Neuropathy, Hereditary Sensory And Autonomic, Type I, With Cough And Gastroesophageal Reflux)
KLF11 (Maturity-Onset Diabetes of the Young, Type 7)
SARM1, TICAM1, IFNG, ICAM1 (Respiratory Syncytial Virus Infections)
AIFM1 (Deafness, X-Linked 5)
SCAX2 (Spinocerebellar ataxia, X-linked, 2)
SETX (Spinocerebellar ataxia, autosomal recessive 1)
IL6 (Intracranial Arteriovenous Malformations)
FANCC (FANCONI ANEMIA, COMPLEMENTATION GROUP C)
AD16 (Alzheimer Disease 16)
SLI1 (SPECIFIC LANGUAGE IMPAIRMENT 1)
PDCD10 (Cerebral Cavernous Malformations 3)
ERCC4 (Xeroderma Pigmentosum, Complementation Group F; Xeroderma pigmentosum complementation group F (XPF) is a generally milder subtype of xeroderma pigmentosum (XP; see this term), a rare photodermatosis predisposing to skin cancers. (Orphanet Rare Disease Ontology, Orphanet_276264))
BFIS4 (Convulsions, Benign Familial Infantile, 4)
ITM2B (Dementia, familial Danish)
GLE1 (Lethal congenital contracture syndrome 1)
GDAP1 (CHARCOT-MARIE-TOOTH DISEASE, AXONAL, WITH VOCAL CORD PARESIS, AUTOSOMAL RECESSIVE)
FANCB (VACTERL association with hydrocephaly, X-linked)
NPHS2 (Nephrotic syndrome, idiopathic, steroid-resistant)
CYP27B1 (Vitamin D Hydroxylation-Deficient Rickets, Type 1A)
ENPP1 (Arterial calcification of infancy; A vascular disease that is characterized by generalized calcification of the arterial internal elastic lamina, leading to rupture of the lamina and occlusive changes in the tunica intima with stenosis and decreased elasticity of the vessel wall. (Human Disease Ontology, DOID_0050644))
AABT (BETA-AMINO ACIDS, RENAL TRANSPORT OF)
PTOS1 (Ptosis, Hereditary Congenital 1)
CLCN1 (MYOTONIA CONGENITA, AUTOSOMAL DOMINANT)
CBLIF (Intrinsic Factor Deficiency)
GNRHR (Fertile eunuch syndrome)
TMIE (Deafness, Autosomal Recessive 6)
TMPRSS6 (Iron-Refractory Iron Deficiency Anemia; IRIDA (Iron-refractory iron deficiency anemia) syndrome is a rare autosomal recessive iron metabolism disorder characterized by iron deficiency anemia (hypochromic, microcytic) that is often unresponsive to oral iron intake and partially responsive to parenteral iron treatment. (Orphanet Rare Disease Ontology, Orphanet_209981))
NR2E3 (Enhanced S-Cone Syndrome; Goldmann-Favre syndrome (GFS) is a vitreoretinal dystrophy characterized by early onset of night blindness, reduced bilateral visual acuity, and typical fundus findings (progressive pigmentary degenerative changes, macular edema, retinoschisis). (Orphanet Rare Disease Ontology, Orphanet_53540))
MYP16 (Myopia 16)
